Organism: Homo sapiens
Source: Enrichr library InterPro Domains 2019
Set type: genes whose proteins contain a domain or belong to a family
Resource: https://www.ebi.ac.uk/interpro/

Genes (9):
ERVK-25, ERVK-8, ERVK-19, ERVK-10, ERVK-7, ERVK-11, HERVK_113, ERVK-18, ERVK-6

Gene set: Integrase, N-terminal zinc-binding domain
